Set: selenocysteine incorporation
Species: Homo sapiens
Database: Harmonizome dataset GO Biological Process Annotations 2015
Description: The incorporation of selenocysteine into a peptide; uses a special tRNA that recognizes the UGA codon as selenocysteine, rather than as a termination codon. Selenocysteine is synthesized from serine before its incorporation; it is not a posttranslational modification of peptidyl-cysteine. (Gene Ontology, GO_0001514)
Link: http://amigo.geneontology.org/amigo/term/GO:0001514
Set type: biological process

Genes (7):
- DIO2 (iodothyronine deiodinase 2)
- EEFSEC (eukaryotic elongation factor, selenocysteine-tRNA specific)
- PSTK (phosphoseryl-tRNA kinase)
- SECISBP2 (SECIS binding protein 2)
- SELENOT (selenoprotein T)
- SEPSECS (Sep (O-phosphoserine) tRNA:Sec (selenocysteine) tRNA synthase)
- TRNAU1AP (tRNA selenocysteine 1 associated protein 1)
